Organism: Caenorhabditis elegans
Source: TF2DNA, genes with a predicted binding site upstream (part 4 of 5)

Predicted targets, continued:
unc-31, W10G11.2, H14E04.2, ZC239.3, F07C6.4, ZC239.17, sars-2, glp-1, srd-67, fbxa-17, ZK666.2, tax-2, wwp-1, rpl-37A, T22C1.6, dolk-1, inso-1, tbc-8, dhs-1, ykt-6, txt-19, set-13, Y45F10D.7, ZK1248.5, tbx-7,
col-162, dpy-11, E01G4.5, spex-2, T27F6.8, F19B10.3, K07E8.7, BE10.1, Y41D4B.1, C01G10.6, F23F1.10, gnrr-3, nlp-47, srpa-72, F54D12.8, ttc-1, C33A12.4, ins-33, nhr-163, C36B7.8, Y40H7A.9, fbxa-209, Y37H2C.4, C27A12.4, K09G1.3,
sup-37, F42A9.6, F40A3.7, W04G5.8, Y97E10C.1, R05D7.1, F10E9.5, F45C12.9, 21ur-13999, mam-6, K06H7.7, C28D4.8, gtnt-54, ani-2, ace-1, nep-7, frm-4, hpk-1, fbxc-12, K04F1.9, T01C8.2, Y54G9A.5, trm-61A, smgl-1, M01A12.4,
dcap-2, srd-9, col-61, F23H12.7, Y82E9BL.5, nhr-252, fip-5, C46H11.1, C08F8.6, K09C6.3, tag-340, F22B3.5, lgc-20, F07B10.4, arl-13, T01G6.10, mut-14, tsct-2, xpg-1, ugt-57, math-35, dyf-19, Y57G11A.4, F19B10.4, Y53F4B.39,
F54E2.2, F18H3.4, srsx-7, npp-23, T22G5.3, H35N09.2, tbx-34, C15C6.2, ugt-60, hpo-29, lep-2, ugt-3, F32B4.8, srx-60, col-10, hil-4, shc-2, spe-55, C13A2.12, mma-1, chpf-1, sre-24, C45B11.5, W04D12.1, gpa-1,
F22E5.8, F55D12.2, clec-181, K09D9.3, M142.5, T28A11.17, algn-2, drsh-1, sdz-16, Y6G8.8, Y87G2A.1, ztf-2, M01E5.2, lars-1, nlp-24, srz-9, fbxa-5, T28C12.2, dyci-1, C23G10.10, best-1, E04F6.6, srh-172, srz-58, acp-7,
C01B10.44, pzls-1, ZK262.19, C15F1.5, lurp-4, F32B5.6, srh-166, fbxa-163, his-28, lin-38, W03G9.5, fbxa-47, vps-33.1, ZK909.3, F23D12.7, tsp-15, F46F11.11, F55G1.15, linc-29, Y71F9B.9, eri-7, C08G5.6, F17H10.2, ttbk-5, K05C4.5,
nmur-1, Y71A12B.3, ilcr-1, gkow-1, Y46H3D.1, meg-2, F17C11.1, F28E10.5, C01B10.11, nlp-27, cal-4, spe-40, F28B1.2, twk-11, mfsd-13.2, gba-3, B0261.9, T13F3.8, Y95B8A.2, cox-17, srt-36, C29E4.13, hira-1, abcf-3, srx-133,
T12A2.3, arrd-4, cah-3, C54F6.3, F44D12.10, math-19, cnnm-4, clec-57, lip-1, W05H7.2, eat-20, ark-1, symk-1, Y73E7A.1, C16C8.9, nhr-212, K11H12.8, T27F6.7, psme-3, fbxa-169, ctl-2, rnp-5, sdz-5, clc-17, mgl-1,
glb-26, slc-17.9, T10E9.8, F55A11.4, taf-7.2, F07G6.10, Y50E8A.1, K08F4.12, sru-7, B0336.12, Y40A1A.1, srx-32, H04D03.6, sulp-5, ints-2, prp-4, W04E12.2, B0280.11, dbd-6, C12D12.3, srx-17, fox-1, C15C7.6, srh-35, dyb-1,
col-117, ent-2, vps-34, ZK1053.2, K04C1.2, Y113G7A.14, snf-10, cpd-1, C24A11.5, H27A22.1, clec-242, ocam-1, T25B2.3, C44B12.6, C54D10.9, F55F8.2, Y51F10.4, rpl-10L, dgtr-1, tyr-3, acs-1, C09F5.3, athp-1, T03G6.1, C28F5.4,
srw-48, cutl-17, irld-45, miz-1, F08F3.8, egg-1, str-61, dod-3, W02B12.16, ZC204.13, cmd-1, fbn-1, ehbp-1, W02H5.10, fan-1, ant-1.3, lron-9, cest-16, F28C6.10, ZK228.10, set-14, aly-3, F47B7.3, sdz-26, sra-24,
prp-31, C27D8.4, col-111, R05D8.11, T02G5.15, F58A3.4, C04E6.7, C44B9.3, F41E7.6, Y71G12B.2, Y82E9BR.19, clec-252, T07E3.3, R148.4, ngp-1, K10H10.6, scl-19, srw-82, appg-1, srw-43, wdr-5.2, ceh-24, dpf-6, fbxa-147, nhr-259,
fubl-2, T26A8.3, C06C6.1, hsf-2, H17B01.2, phat-3, ZK402.2, K11H3.3, Y44A6D.3, Y55F3C.9, T05A1.5, nhr-91, Y71G12B.31, F40E10.5, spch-1, gpb-1, zmp-5, fcmt-1, nmtn-1, mrps-33, odr-4, W04G3.10, srz-63, ptrg-1, ZC317.1,
col-156, ubc-3, C06C6.8, gpd-3, ZK512.8, C13F10.5, R03A10.5, clp-8, K03C7.3, dyf-11, K08C9.6, tag-65, W08F4.13, pugs-1, pck-1, srlf-29, col-158, math-8, Y51H4A.937, B0281.5, W09D6.4, xpb-1, C35B1.8, thn-5, her-1,
Y71A12B.8, oac-59, nyn-2, asp-4, lir-2, F54B11.7, R08C7.12, F53H4.4, crb-3, col-163, eat-6, aat-3, atl-1, T23B3.1, pbo-1, fbxa-48, T28A11.4, zip-7, srlf-9, str-55, F28G4.3, C16E9.2, F16B4.2, hil-5, AH10.3,
T13G4.1, phkg-1, K03B4.8, M163.10, spl-2, D1007.8, txdc-12.1, F26D11.1, mcat-1, Y46G5A.20, sqt-1, T01B7.13, vps-53, col-45, col-186, skp-1, sri-21, Y51B9A.6, W03G11.2, srg-11, C46A5.4, Y7A5A.8, F23C8.11, W07B8.3, Y32F6A.4,
F42F12.11, dnj-27, Y43E12A.2, fbxa-222, fkb-6, acl-12, lec-9, mec-15, fbxa-78, gpa-7, F19G12.9, ogr-2, clec-232, K02E7.4, F54C9.14, srlf-7, col-52, ttc-17, F49D11.4, fbxb-24, R02F2.6, nola-3, erl-1, C08B6.10, hasp-2,
C46F11.6, F25B4.4, Y39G8B.5, cyp-34A2, F55F3.4, col-165, prkl-1, nhr-283, col-157, clec-88, clec-211, bra-2, EEED8.14, D1044.5, pho-8, unc-8, unc-129, clc-31, srbc-17, F56A6.5, F31D4.2, C44C1.1, pld-1, ZK899.7, B0222.5,
srd-19, K08B12.3, srt-71, C50E3.12, sri-54, Y116A8C.467, F14H8.8, poml-3, klf-3, tpan-1, smex-2, C02E7.6, F02D10.3, srr-6, stim-1, mbd-2, attf-3, exoc-8, wht-4, C25A1.1, C55B7.11, crh-1, F46B3.14, T13F3.6, F39F10.4,
ser-5, mrpl-48, C48B4.13, C44C10.11, E01G4.3, Y46H3C.6, K07E1.1, F23A7.3, catp-1, T19D7.5, C23G10.5, mpst-2, ttr-42, srd-34, odd-1, frm-2, F30F8.1, C23F12.3, Y43F8B.1, ZK688.1, rpb-6, sru-8, fat-7, H35B03.2, C14C11.7,
lin-45, F14H12.3, acdh-9, fbxb-5, sig-7, F32B5.7, Y62H9A.13, bca-2, Y55B1BR.5, srbc-48, eat-3, F20G2.2, T05H10.1, Y19D10A.16, irld-57, Y59E9AL.36, F13C5.2, T04B8.2, abcx-1, asns-2, ZK596.2, Y38H8A.1, clc-21, faah-4, M03B6.5,
K10D3.8, cyp-35A3, syd-2, srh-190, sru-3, srw-21, F35G12.5, nssp-20, sacm-1L, ckb-3, Y110A2AL.9, ccct-1, ZK105.11, sdz-4, F55G1.7, egas-3, lact-8, Y54E2A.9, chil-23, nsph-4.2, T11G6.3, F22D3.4, zip-2, lgc-32, C38H2.2,
K07A1.1, Y62F5A.9, mdt-28, rpl-23, F14E5.8, fbxc-26, M01B12.4, K08E7.6, evl-18, dlc-2, flp-14, snr-7, set-25, aqp-4, Y113G7C.1, bus-1, pei-2, nlp-43, ttc-39B, cutl-13, twk-17, trr-1, tbb-2, K04C2.8, F44E2.8,
npr-20, sams-5, secs-1, tyr-6, gtnt-57, F25B4.7, cdc-25.1, bath-44, fbxa-172, Y37E11AL.1, C16C8.17, C24H12.2, sre-47, F38B6.2, col-110, Y57G7A.6, Y67A10A.15, dlat-2, lgl-1, dhs-4, best-2, Y39C12A.9, hlh-25, Y19D10A.11, T02H6.8,
C09D4.9, C16C8.12, H12D21.10, srh-5, C49A1.10, eelo-2, F26E4.3, hum-4, F02H6.2, K07A3.3, ssq-3, eif-3.B, C04E12.2, R144.12, qns-1, cdc-7, T19C3.5, srab-4, str-182, clec-266, ZK1307.8, srr-9, C33D9.8, T22H2.4, M02D8.2,
T05E7.1, clp-9, F36H1.12, Y52E8A.1, eef-1B.1, pix-1, snf-6, Y62E10A.3, chil-4, clec-121, tbc-17, bre-2, D2005.7, C16C8.14, mct-6, srr-2, fbxb-41, fbxb-1, C23G10.11, cyp-25A2, mrpl-53, rfk-1, T08G2.2, F55E10.4, sdz-31,
slc-36.3, Y41D4B.6, Y39H10A.1, F13D11.3, pdf-1, fcp-1, K12H6.10, srab-22, T08G5.2, M106.7, srh-268, let-49, Y19D10B.6, srh-2, F58G1.3, W02B8.1, sago-1, lge-1, srh-77, rpl-6, C01C10.2, srsx-3, F42H11.1, W06A7.4, srh-72,
coa-4, K02C4.2, twk-8, klp-19, Y25C1A.6, K07D4.2, clec-47, F11A5.15, srsx-6, Y66D12A.10, cyp-13A3, F21G4.5, F38B7.3, Y71G12B.25, gur-5, hog-1, mrps-6, C17F4.11, B0228.9, idpp-2, C35C5.9, sma-6, nssp-88, Y94H6A.3, Y6G8.2,
F45E1.4, hap-1, sru-35, gsox-1, ins-18, nssp-11, K04G11.1, srbc-42, R01B10.2, eak-3, best-4, F46C5.9, gtnt-20, F07E5.9, mab-7, Y106G6D.8, ZK809.5, nhr-66, srz-8, nkb-3, acy-3, lron-5, K09C6.10, F59A1.11, sup-12,
K09H9.1, trpl-3, elof-1, dpr-1, mltn-13, tbx-43, argk-1, his-9, spe-36, F30A10.13, dbd-4, etfa-1, rap-3, T03F1.11, fbxa-106, E02D9.1, C31E10.6, srh-216, F35E8.1, F45G2.9, F16A11.1, C35E7.5, cdc-14, str-150, ccnk-1,
kin-2, clx-1, Y46C8AL.11, rsd-2, spe-11, gut-2, Y119D3B.21, nhr-153, mboa-3, nlp-13, C01A2.2, zif-1, str-227, srw-47, cah-4, snf-12, arx-6, peb-1, pbo-4, sprr-2, asp-2, F43C11.10, zip-6, F25H5.7, sup-10,
dpy-23, irg-5, C49A9.6, T24A6.17, ZK112.4, R10H10.7, srh-154, F36H9.2, scl-3, cfp-1, nspb-7, ceh-39, clec-226, T13C5.9, chd-1, Y18H1A.9, W02H5.2, fbxb-42, F59E11.2, glb-31, enee-1, amt-2, try-13, srd-35, T21B6.3,
egl-17, T24H7.8, col-34, T02G6.5, rsp-2, M163.11, lgc-52, fig-1, anr-11, abu-3, C44H9.6, C35C5.8, C50B8.4, M110.8, Y59C2A.1, srbc-9, C17C3.24, srh-270, Y47G6A.13, syd-1, F31D5.6, fbxa-211, C35A11.4, mltn-3, arx-3,
nspg-5, mgl-3, F13C5.3, F10G7.5, F34H10.2, pho-4, K07C11.7, F46H5.2, pgp-9, droe-4, Y45F3A.8, Y54F10BM.13, lpr-7, srh-278, T27A8.2, his-4, npr-10, F28C6.5, bath-37, spsb-2, F35D11.3, lgc-56, perm-3, C05E11.6, tba-4,
ZC373.2, Y18D10A.23, C16C8.21, unc-4, glh-3, Y22D7AL.4, C06G1.5, cpz-2, F43G6.10, npax-4, F41C3.8, C33A11.2, rab-3, T09D3.3, str-187, rif-1.2, K03B4.9, sop-2, pqn-65, kin-14, rpb-11, ZK593.2, srr-10, srh-10, ufm-1,
C26B9.2, htt-1, C09E7.7, F55A12.2, cht-2, C05D12.1, C05G5.1, Y8A9A.4, Y38H6A.1, C25E10.4, cox-5B, trap-1, gtnt-27, K01A2.5, olrn-1, rnp-2, nhr-49, ZK353.3, eri-3, div-1, clec-175, Y37H2A.18, F56D2.3, mrps-16, F35G12.12,
C51E3.9, Y47G7B.2, T22G5.1, bath-3, idpp-11, F07B7.8, cdr-3, cpg-20, sut-1, lec-12, wrm-1, klc-1, R09E10.5, str-131, msp-53, dnj-3, F10G2.7, B0280.17, T11B7.2, rho-1, C18E3.4, K09A9.6, ZC434.4, Y70C5C.1, nhr-57,
sru-28, epic-3, sft-4, nhr-276, vha-18, fmo-4, Y43C5B.2, ppm-1.A, Y57G11C.40, B0554.5, Y54G2A.73, srz-62, vep-2, twk-31, F59F4.3, lgg-2, lbp-6, T27A3.8, cert-1, F17C11.13, F41H10.4, F35H12.6, F58F12.2, C24A11.1, T09A12.1,
clec-158, srx-98, str-76, F52H2.3, sam-4, oac-8, Y79H2A.12, ZK688.11, K01A2.6, JC8.7, Y45G5AM.7, ttm-5, dpf-3, rtel-1, srz-72, F07C4.10, Y60A9.1, T11F9.7, ins-37, nspd-8, vang-1, rae-1, slc-17.5, srg-29, moma-1,
F02D8.4, homt-1, fbxa-11, fipr-28, abu-8, T01G1.4, cst-1, nlp-50, nhr-136, fdps-1, nssp-57, lon-1, T06E4.7, W06A11.1, Y48G9A.9, B0432.11, C43F9.5, ugt-56, idpc-3, vgln-1, cox-4, F56A4.10, math-2, gtnt-50, F26E4.7,
gid-8, col-92, ubc-19, msp-40, Y57E12AL.2, math-50, glct-1, srd-23, hpo-11, grd-13, srz-102, nrde-2, T03G6.3, rmh-2, blos-8, Y53C10A.15, Y116A8C.25, F58E6.13, C32H11.11, gly-13, memo-1, try-6, sri-28, cnc-10, ZK218.11,
fmo-5, C04F5.9, glb-7, Y77E11A.8, T14B4.9, hst-3.2, ZK180.5, zig-3, trxr-2, F57G4.1, srw-85, F17E9.4, srd-13, gap-1, B0454.6, crn-7, cyd-1, hpo-36, srz-12, str-4, C05D9.3, mam-2, grdn-1, H12D21.9, cerk-1,
R74.8, dlk-1, tyra-3, C50F4.12, egl-21, C55A1.6, tbc-20, acox-1.5, sas-5, cdc-25.2, F17A2.13, asah-2, ugt-30, pqn-31, deps-1, F48C1.6, T20D4.8, F40C5.1, F09E10.7, M03A1.3, rpn-9, T12B3.2, clec-32, srd-48, hmg-5,
C27D9.1, R02F11.9, Y57G11B.5, M05D6.1, gst-34, T09B4.4, col-105, mrpl-16, Y47G6A.3, Y13C8A.1, F46F5.5, otub-3, irld-17, Y73F4A.2, gcy-33, abu-12, C26B2.5, H08J11.2, col-9, ttc-7, R13A1.10, fbxa-197, htip-2, W04B5.6, T23E7.2,
F21D5.6, lrp-2, str-221, nhr-273, ZC518.4, npr-39, C18C4.5, eif-6, grif-1, col-12, pax-3, usp-39, popl-1, C28H8.3, C09G12.5, F20C5.7, str-223, nhr-173, zig-12, dos-3, K07H8.8, mys-2, F35D2.3, col-143, ekl-4,
ztf-1, ZK1225.5, gcy-2, fkh-6, nuo-1, col-60, Y52B11A.8, C15C7.4, twk-13, clec-250, sqt-2, gcsh-2, ndx-6, rfc-2, gur-4, C07A12.18, srx-110, col-161, txt-3, K09G1.1, acc-4, W09B7.3, parn-1, srh-219, Y66D12A.6,
taf-6.1, F23C8.13, T10E9.2, glo-3, str-82, wshc-4, ppk-3, C34D10.1, strt-7, B0432.8, K11H3.5, nssp-37, txt-1, DH11.2, C25F9.14, gpa-5, top-3A, Y11D7A.3, C54C8.4, npr-16, K09C6.1, clc-23, prx-11, Y46E12BL.2, ceh-92,
C49H3.4, R04B5.1, pole-4, F56A4.6, upp-1, C05D9.9, F48F7.3, rpl-26, cpn-4, M02B7.7, cec-7, 21ur-11728, F20G4.2, srh-122, srz-43, C50D2.1, nep-6, wac-1.2, cil-7, lact-1, C14A6.13, lin-44, F44G3.7, T08B6.9, T24E12.13,
ram-5, C39H7.4, F14H3.6, F23B12.4, lgc-35, clec-26, F28H6.7, C24A3.2, chca-1, T05A12.3, fbxa-25, R05C11.4, F34D6.1, eat-16, fbxa-174, dsc-1, tomm-7, ttr-34, F21F3.2, nep-13, Y66D12A.30, mppb-1, psr-1, cnnm-5, usp-3,
T16G12.4, mdt-30, F56F4.3, B0496.6, F08G2.5, R08A2.9, R02D5.8, usp-5, T09F5.10, Y104H12D.2, C41G6.12, tebp-1, xrn-2, W09G12.8, cutl-27, F47C12.7, acl-9, hsp-16.49, Y105E8B.9, K09E3.2, pgal-1, Y37F4.2, orc-2, F21H7.2, fbxc-20,
D2096.13, F56F4.4, Y39A3A.4, C05C12.5, T20D4.7, Y50C1A.2, cyp-33C1, C32H11.4, C28F5.1, F46C5.4, dod-6, ZC204.14, anmt-1, sri-9, aagr-1, T10E9.4, pqn-88, F23C8.8, F29B9.12, fbxa-114, C16C8.22, twk-25, K10H10.4, lin-14, fipr-6,
oig-1, pfd-5, F46A8.3, T11F9.13, ttr-15, unc-32, acl-1, xtr-1, M151.1, hmg-4, hpd-1, K11D12.7, ril-1, ngat-1, ced-3, T09F5.12, B0272.4, C31C9.6, crn-6, lem-2, dos-1, btb-9, kqt-3, gcy-8, dbl-1,
cdc-42, Y47G6A.25, B0198.2, nars-2, F33H2.6, C43H6.6, eif-2Balpha, nlp-9, str-156, pqn-59, srd-53, R07C3.3, thoc-5, flp-9, Y54E2A.10, pptr-2, glb-19, tab-1, T26F2.1, B0250.5, R07E3.1, Y105E8A.11, K12H6.12, F46F5.11, str-190,
ccg-1, cdl-1, elo-8, ddp-1, nol-6, F26A1.14, neto-1, Y55H10A.2, F11E6.11, cdh-5, srh-34, F33H2.2, R12B2.7, T05H4.4, T09D3.8, srw-109, Y4C6B.3, dml-1, C50E10.1, C17B7.10, bkip-1, C25H3.3, irld-52, mig-39, nhr-54,
ttc-37, F37A8.5, ldp-1, unc-15, hot-8, F28A10.1, nhr-77, T24C4.2, pdhk-2, C54E4.1, T25B9.11, C52E2.3, K09F6.4, ipla-1, D1086.5, mps-4, ZK686.5, Y57A10B.7, F13B12.3, cpg-23, F40A3.1, col-152, ckc-1, glr-4, R07B7.6,
T02B11.6, Y119C1B.10, C39D10.7, C44B11.6, srt-22, R07G3.7, micu-1, F49F1.7, clec-60, C17F4.3, T02H6.10, ept-1, cct-4, his-73, col-166, F08G2.4, F27E5.9, F57B7.2, fbxb-80, ZK1055.3, gcy-21, pmr-1, T21C9.6, W09G12.7, T05B4.13,
tasp-1, B0524.6, srg-65, cpg-22, H25K10.1, frpr-2, T06D8.2, F55G1.1, zig-4, K12H6.5, ppm-1.H, hlh-27, rnf-121, cpd-2, F14B6.3, spcs-2, Y65B4A.4, srx-135, srh-193, nccd-1, octr-1, chtb-1, B0395.3, srz-83, E02H9.6,
cest-24, Y49F6C.8, clec-61, cyp-37A1, mrpl-12, C11E4.7, D2096.12, eif-3.C, rpa-4, glt-6, F25E5.1, T21B10.4, cogc-2, col-47, K11C4.2, mel-26, F53A2.11, Y39B6A.41, Y6B3B.9, C16A3.5, pck-3, Y54E10BR.2, apl-1, bcat-1, gldi-6,
arl-8, sluh-7, nhr-43, gtr-1, skr-18, F43D2.3, F21G4.1, cyp-14A4, pigs-1, Y19D10A.5, F09F7.5, lgc-1, C50D2.7, eif-3.F, str-188, mlt-9, Y9C9A.16, nprl-2, Y73C8C.3, C24F3.2, F46C8.3, nkb-1, aman-3, cpin-1, srw-8,
K12C11.6, srdh-1, K04F10.2, F26H11.8, C36C9.4, ndub-2, C16C8.18, clec-160, hot-7, K02E7.7, F31B12.4, grwd-1, taf-3, ddx-19, dbd-19, nssp-54, T28A8.6, glt-7, cyy-1, pdzd-8, B0244.10, Y19D2B.1, clec-168, C23H4.6, ZK678.3,
fip-3, mbug-1, hsp-12.6, haao-1, paml-1, spp-9, oac-27, F27D9.4, F26D2.15, swd-2.2, hsp-43, sek-5, Y47G6A.32, F41F3.8, nap-1, AC8.10, nhr-127, nish-1, pas-3, R08E5.4, flp-13, glb-12, F20C5.5, srx-29, C10G11.10,
F48G7.8, sir-2.4, F26F4.8, aat-1, sru-13, tba-7, prdm-14, dop-5, F35D2.2, clec-98, his-62, lin-7, ZK355.3, K08D9.9, ztf-18, tmem-132, dop-1, sra-23, F26A3.5, nhr-288, F49C12.15, mcp-1, pph-6, nlp-15, M01G4.1,
scrm-5, srd-58, oac-11, nas-22, W05B2.2, istr-1, fbxa-71, fbxa-179, otpl-2, rsks-1, clec-240, F57C12.2, T14E8.2, C29F5.8, C34C12.6, F07B7.2, unc-24, acs-4, nrf-6, thn-3, rrp-8, F56A11.6, F55F1.2, H14E04.3, ugt-19,
C26D10.4, F11A1.2, arl-3, rars-2, snx-27, nlp-45, ZK1053.7, F47D12.3, ddx-46, T22C1.12, F49C5.11, K12H6.9, glb-30, K07G5.5, F31F4.11, srx-80, gtnt-9, famh-136, R09A8.2, pudl-2, rpl-24, gyf-1, mstr-1, frm-7, C52E4.12,
lido-15, nssp-41, nhr-262, srsx-35, ulp-1, ilcr-2, dyf-2, Y15E3A.3, bath-46, dys-1, M03A1.8, fbxa-95, EEED8.18, nep-22, gon-1, ZK792.5, ttr-55, K09H11.4, srxa-8, H20E11.1, atp-2, ech-2, scl-8, end-1, F36H12.5,
srx-137, acr-10, cla-1, swt-4, gtbp-1, F35E8.2, K12G11.6, Y75B12B.11, K11E8.7, grd-12, wrk-1, spsb-1, B0554.2, F54F7.3, nmur-2, C25F9.13, oac-28, icl-1, C01G12.9, D1025.10, zip-11, F07E5.7, F46B3.7, ulp-3, M28.10,
cpsf-3, mtl-2, ZK742.3, Y55F3BL.4, evl-20, ilys-5, T05C1.2, yars-1, srlf-6, rgs-8.1, F54D5.5, fbxb-55, oac-56, C27B7.7, fipr-14, Y57A10A.7, K09C6.6, lin-10, W07G4.7, W04A8.6, sgk-1, H20J04.6, nhx-2, chup-1, dbd-11,
fbxa-185, F17C11.12, let-363, cec-5, ZC190.8, trm-1, C24A8.6, hint-3, pho-7, F25H5.2, F52E10.2, Y53F4B.36, dhs-21, tsen-2, tkt-1, dpl-1, ZK470.2, W04A4.2, ZK973.1, nhr-8, R52.6, mig-6, glrx-10, Y66D12A.3, T06F4.3,
fbxa-4, fkb-3, doxa-1, F31E3.6, ZK1053.4, F56F11.1, ddx-23, F56G4.6, pgp-5, epn-1, best-15, lips-10, W10C8.3, C34D4.4, lec-8, Y102A5C.36, rbm-28, chtb-3, mmad-1, dnc-3, mab-10, F53F4.12, fbxb-54, W09C3.3, 21ur-2108,
fbxb-103, C16C2.4, ser-6, trp-2, lsm-3, glb-17, T12G3.4, K07C5.3, Y34B4A.7, gpdh-2, bub-3, Y47H9A.1, T22C1.9, str-247, fbxa-189, EEED8.13, rpl-7, srbc-40, Y43C5A.4, pfd-1, picc-1, Y44F5A.1, cye-1, F42G2.2, T28D9.11,
W05H9.2, Y38E10A.24, T08E11.1, his-22, rpt-6, unc-51, ZK1240.3, Y75B12A.2, dach-1, F41G3.3, Y38E10A.28, cpb-3, C33D9.13, K02E10.7, B0303.16, atad-3, C31G12.1, C01G10.17, C24D10.6, dmd-6, Y50E8A.5, metl-2, frpr-12, T07H3.8, lys-2,
str-73, gtnt-37, cgt-2, cyp-25A5, C18E3.3, Y38C1AA.6, gly-18, ZK287.7, C17E4.20, dhc-3, C18B10.6, F46B6.5, H25K10.2, C34C12.9, F17E9.16, trm-2A, Y69A2AL.2, F28E10.1, exp-1, srt-34, C09D4.6, F46F2.5, tbb-4, Y105C5B.17, srh-32,
anp-1, str-238, algn-9, Y57A10A.5, ifd-1, C05B5.4, capg-2, nhr-282, C49C3.9, sre-4, gplb-1, K10B3.5, F23D12.8, grl-2, plpp-1.1, H19J13.2, F59C12.4, H14N18.4, F53F8.5, prp-18, atrn-1, Y54E5B.2, F13H10.3, F14B6.2, mut-16,
T28C12.1, T20D4.19, drr-2, vap-1, C29G2.1, C55A1.7, spd-1, mip-2, F56B3.4, sax-7, fipr-21, ZK970.8, cpsf-2, ctl-1, cst-2, srj-1, srj-40, vha-8, AH10.2, nep-4, F37F2.2, F56D2.5, tatn-1, C15C6.1, egl-30,
C33F10.11, nduf-9, mvk-1, str-8, F14H12.2, F19F10.11, F58D5.3, C01G12.13, clc-27, C44H4.6, K12H6.6, F36H5.13, cox-18, txt-4, lpd-3, clec-93, rbg-1, oac-19, agr-1, str-9, knl-2, T06E6.15, K10C9.7, F58G6.7, fncm-1,
C23H5.12, eif-4A3, cdk-7, srbc-26, rpl-35A, yap-1, C17G1.14, flp-1, gnrr-4, col-41, F17C11.4, Y6B3B.7, enu-3.5, ragc-1, lbp-5, smg-2, skpo-2, chhy-1, F42C5.3, algn-5, ncs-3, W02B12.1, nas-30, ins-38, ccdc-47,
Y39B6A.5, C05C9.1, W03G1.2, R03H10.5, gcn-1, F40F8.3, ugt-61, irld-30, K09A11.1, sir-2.2, rei-1, R02F2.7, nas-23, F57B10.8, C18F10.2, ten-1, F43G6.7, F57G12.1, F56C3.1, set-20, T06H11.2, oat-1, twk-4, R02F11.3, sri-7,
nhr-105, mdt-8, ncs-5, dhs-3, glct-6, T12D8.5, T07F10.3, K03B8.8, nhr-197, srbc-50, gars-1, F53F1.3, cutl-1, D1086.1, dkf-2, citk-2, F41D3.7, vps-36, srh-257, lin-28, tspo-1, F12D9.2, F18E9.4, srh-148, F31E8.4,
C55B6.1, ima-1, T16G12.6, col-183, osr-1, sptf-2, catp-5, F54B11.11, K04G2.10, oac-15, T12G3.6, trf-1, lys-7, srd-32, F35E8.10, R12G8.1, sphk-1, adbp-1, ptr-8, Y48G8AR.2, nhr-48, cnp-2, F23A7.4, F27C1.1, wts-1,
mam-1, nssp-45, pde-4, srd-20, jud-4, atg-10, F58A6.1, nhr-90, ZK154.1, C18D11.6, ZK430.5, pah-1, cpg-8, clec-25, mam-8, kvs-2, ZC477.2, F28C1.3, F26F2.9, fbxa-141, ugt-6, T04C10.3, K11D9.3, pqn-48, C04H5.1,
ras-2, sti-1, C34B4.2, flp-19, srx-115, ctf-18, amt-3, F56A8.5, ppfr-1, klp-17, B0361.11, C54G4.7, str-165, rbd-1, mdt-31, C26B2.7, R05H5.3, scpl-3, Y67A10A.7, ZC15.10, set-6, F38B2.6, cdc-48.1, sec-23, F49E2.2,
tsp-5, gst-31, F56C11.3, lgc-11, ugt-22, C06G1.1, otpl-6, C47E12.12, clec-234, Y43F8B.22, eakr-3, cox-14, fbxa-98, ZC53.4, ZK1307.9, C10G8.8, M05D6.3, B0212.6, srh-222, usp-4, C01C4.2, Y65B4BR.1, hhat-2, mus-81, kcc-3,
tba-5, F23F12.3, srj-45, Y38E10A.17, unc-96, clc-5, acp-4, cyp-14A3, sqrd-1, nhr-102, F46H5.3, rad-8, gna-1, ocr-1, irk-1, elpc-1, nlp-28, C16E9.1, F09C12.2, mei-2, F37D6.3, gmeb-2, srg-17, ocr-2, C47B2.2,
nhr-220, F25H5.10, lron-15, C06C3.12, Y43D4A.6, pals-13, B0281.3, gst-33, F18G5.5, irg-1, C05D2.8, nonu-1, Y110A2AL.7, F47G3.3, siah-1, mlk-1, magi-1, amph-1, C56G2.15, unc-73, col-13, T16A9.5, bet-2, cutl-21, F54D10.9,
C27C12.1, srz-13, srh-186, his-67, fbxc-42, sng-1, cutc-1, C17C3.2, drp-1, Y47D9A.1, R102.8, Y65B4A.8, sedl-1, C15F1.1, F54D5.9, ZK822.9, Y37E3.17, F36D4.1, srxa-11, pbrm-1, C04G6.13, Y116F11B.2, cgef-1, K09C4.1, vha-7,
sulp-2, Y67H2A.7, aps-1, clh-2, ceh-79, K08E5.1, Y48G1BL.6, F11E6.4, clec-72, clec-251, C34C12.7, dhs-9, F08D12.2, vab-8, C34D4.2, rpn-12, dsl-3, F26C11.3, F46C8.8, rps-6, mesp-1, F13B12.1, trpl-5, unc-30, hlh-29,
clec-205, mek-1, F54D12.7, R07E5.17, str-103, mocs-1, Y87G2A.25, K10G4.5, spg-20, T07D3.2, folr-1, C03A3.3, era-1, ceh-81, gop-3, W06D11.3, srg-41, F55B11.2, C46G7.2, lam-1, Y34B4A.2, sru-33, dnsn-1, ins-11, T28A8.3,
clp-10, F48G7.12, T10B11.5, F43E12.1, ZK84.1, bgnt-1.8, T25G12.6, mrpl-10, phb-1, ubr-5, apn-1, clpr-4, dlc-5, bgnt-1.4, sri-14, gid-1, clec-253, ZC84.7, Y46B2A.3, C18A3.11, clec-219, R160.6, C08F8.13, C32D5.8, Y105C5A.12,
C37A5.5, snr-1, C53D6.7, nhr-268, cnc-1, nhr-41, ver-3, oct-1, C15H9.9, Y19D2B.2, Y17G9B.2, F58D5.5, ins-35, F41E6.12, spp-8, Y55D5A.3, ada-2, gldi-8, inx-9, pph-1, Y45G12C.6, bris-1, unc-29, rip-1, cpx-2,
prdx-3, col-145, K03D7.8, D1081.3, Y57E12AL.1, C02F5.12, C04A11.5, hsp-16.41, C18H2.4, T11F8.2, aex-3, pitr-4, EGAP4.1, ZK1098.11, srlf-4, nlp-63, Y43F8C.3, K03B8.14, srx-2, F53F1.2, T09E11.12, Y38F2AL.6, ttr-49, T22C1.11, tag-164,
K09B3.1, iglr-3, ule-1, Y48E1B.8, srx-12, F43C11.11, fbxa-120, nhr-74, C25F6.6, hmg-11, znf-782, prmt-1, jbts-14, F11A5.6, fbxa-200, F44E7.12, ubc-18, smp-1, Y58A7A.5, nspd-7, ttr-2, R10E12.2, pqn-90, zig-9, chil-12,
F52G3.3, ZK1225.4, Y54G2A.72, srh-74, W04G3.7, srg-64, gap-3, W05F2.8, F46C3.6, M195.4, F41B4.1, hex-1, C32B5.7, tag-180, bro-1, F40G9.19, F53B1.9, F22E12.1, srh-211, T01B10.5, Y54G2A.52, K10H10.12, smg-3, sta-2, R09E10.2,
scyl-1, mrp-3, W05B5.1, fnip-2, F22E5.11, cul-6, sym-4, pqn-71, F47B10.6, K01D12.9, F01D5.2, str-166, R05H10.7, Y53G8AL.4, F43G9.8, T20B12.4, prx-12, arrd-14, glam-5, Y50D7A.1, ZK546.19, D2021.4, F26D11.13, cutl-7, H20J04.9,
fbxa-16, gadr-6, fbxb-9, T03F6.3, math-11, Y106G6G.4, idpc-2, sap-49, ceh-6, C01H6.8, Y48G8AL.13, srx-77, hrdl-1, F40G9.15, pes-23, dro-1, T13C5.6, F25H9.2, C09G1.4, F43E2.9, F45E1.5, F54F7.10, F10D2.12, set-22, W01C8.5,
comt-5, F26A1.6, madf-4, F44E5.3, lpr-1, F41B5.12, F55A3.6, F59A7.5, srh-1, srh-40, C24A3.9, C47E12.14, myrf-1, K07F5.12, F01F1.2, flor-1, F54C8.7, tli-1, sucg-1, mtpn-1, F44G4.1, srlf-32, Y44A6D.7, let-2, ins-6,
F21C3.6, BE10.3, D1054.18, C14A4.6, ddo-3, cra-1, K09D9.11, C40H1.2, mut-7, Y54E2A.7, snu-23, sup-36, sri-63, sec-12, C54E10.3, srh-50, fbxb-106, srg-44, F38B6.7, T09A5.15, his-37, srd-61, prp-38, C06H5.8, Y53F4B.43,
T10G3.3, clec-145, T16D1.1, nlp-40, rev-1, unc-64, F47B10.8, npr-41, unc-93, ZK185.4, T15B7.14, btb-6, nspb-12, nhr-169, Y19D10A.17, F14B8.5, wve-1, vet-2, cid-1, F09G8.10, F16C3.1, Y40C7B.5, aman-2, F43C11.1, fut-1,
nrsn-1, ncx-3, clec-189, hrpr-1, lgc-55, srsx-25, cest-35.1, oac-26, str-116, Y50D4A.3, srw-63, cgt-3, adm-2, C54H2.4, bre-3, psf-1, flr-4, D2030.7, C09G1.3, fog-2, F10C1.8, T16H12.1, F09B12.5, R10A10.1, C26B9.7,
T10D4.6, F33H12.1, his-44, dpf-5, gst-6, D2005.3, unc-18, nhr-95, F58E2.3, C34B4.3, fbxl-1, K05B2.2, Y43F8C.11, tbc-11, srb-13, sqv-8, clec-116, fat-1, mef-2, rga-2, C53B7.6, sra-18, D1044.4, snpc-3.1, gda-2,
cdr-4, alg-1, Y43F8B.11, F47B7.2, F38B6.3, lelo-4, clc-19, dod-19, nol-53, crim-1, Y48A6C.4, C14C11.2, pgam-5, ptp-3, str-7, Y47H10A.2, W03D8.7, csn-3, mak-1, C44B7.5, hmg-1.2, fbxb-29, C52A11.5, che-2, mboa-7,
Y62H9A.14, K08D10.5, ssp-28, acs-13, msp-33, pgap-2, Y81G3A.4, cyp-34A1, ant-1.4, D2063.1, pud-3, hrg-7, myo-3, str-124, lsd-1, msp-81, B0391.3, C45G9.11, srx-113, pes-7, T18D3.1, ddb-1, T19B10.5, ceh-2, C25D7.10,
K01A2.3, F30A10.11, sru-47, F07F6.7, trpp-10, srw-19, srw-117, sms-3, rbg-2, fbxo-11.2, gpa-14, acbp-8, R02D5.9, osm-1, itm-2, F49H12.7, czw-1, aqp-9, srh-18, daf-28, pitr-6, adr-1, T19C4.1, str-265, aass-1,
elp-1, hpl-2, fbxa-58, nhr-206, mau-2, F21D12.3, 6R55.2, erh-2, C23G10.2, C37E2.2, flcn-1, vps-11, spig-17, C56G2.4, W02D3.4, nspg-7.2, clec-117, ceh-7, F38C2.4, dmd-8, ZK262.2, gap-2, irg-3, C32E8.9, pycr-4,
sec-24.2, dhhc-1, jkk-1, sri-2, trpl-4, C46H11.7, F36A4.11, sru-42, srsx-19, lido-4, clec-230, T20B3.14, elt-7, zipt-16, ant-1.2, aptf-2, F35F10.14, F36H12.13, twk-48, pssy-1, cox-10, F36D1.8, kin-33, ins-1, vha-10,
K11D2.1, M151.3, zip-3, clec-52, T23G4.2, nssp-22, F59C6.16, rps-24, T05H4.3, sur-7, vnut-1, K06A9.2, nssp-7, Y37D8A.6, egg-5, mrpl-35, W04A8.4, ZK673.1, T05C12.15, srz-82, fbxb-79, ptp-5.2, ZK1053.1, C24H12.1, him-1,
F40E3.5, C55A1.11, C14A11.5, praf-3, D1022.2, W02H5.8, prk-1, dod-21, C18H9.1, str-209, F54D10.5, pmk-1, F54A3.2, T04A8.18, kin-21, F46F2.4, T05H4.15, ndrr-2, tpi-1, glam-3, hacl-1, F48C1.8, ZK783.6, nhr-71, col-94,
sms-5, acbp-4, H06I04.3, lsy-2, ssq-4, ctsa-3.1, oac-55, rmd-5, sre-15, sdz-19, unc-42, C30G12.3, mlck-1, F31E9.6, T23F6.3, ksr-1, C17E4.2, M03C11.6, oac-9, fln-1, mrpl-2, rnp-8, Y43D4A.2, dod-18, dpy-22,
sec-16A.2, ivph-3, srh-63, C10C6.13, Y53F4A.2, nhr-201, nssp-82, bir-1, mans-2, B0365.9, Y23H5B.12, F36F12.4, cdk-12, F16D3.6, nhl-1, Y111B2A.12, fbxc-48, abu-6, T26E3.6, R09A8.1, fbxb-69, fbxc-47, unk-1, glr-9, W04G5.4,
syf-3, math-43, mel-46, syf-2, H10E21.1, dlc-1, Y53H1C.3, C38H2.3, vmo-1, T24D1.3, clec-166, 21ur-14777, ZK1098.6, C34C12.8, srsx-2, F57C7.4, irld-8, F32D8.11, dph-3, mlt-11, F07A11.5, F36H12.10, Y73F8A.35, F53C3.3, exo-1,
gld-2, C29F7.1, T26G10.9, F44E7.4, msi-1, M03C11.3, mec-2, Y46D2A.2, F58F9.3, K09C4.7, nssp-59, C48B6.2, H37A05.4, gta-1, cul-3, Y57E12B.10, Y38F1A.8, C26D10.6, F48F7.5, C06A6.7, npr-8, jip-1, lys-1, cya-2, T13F2.4,
exos-2, F16B12.7, F55H2.8, F56D5.3, cest-10, mrp-2, C47E8.9, C30A5.10, igeg-1, kcnl-4, npr-19, nhr-244, Y57G11C.41, gsk-3, C29H12.2, F57A8.1, ZC13.2, F12F6.8, npp-10, hlh-12, snf-1, K05F6.8, let-383, R13H9.6, ndc-80,
Y47G6A.21, nssp-71, oig-3, C03A7.13, mdt-15, henn-1, pipp-4P, srd-10, nlp-61, col-35, zfp-2, F13D12.5, cif-1, T25F10.3, E04F6.8, T22C8.6, srx-26, E03H4.3, C11G10.2, F28C10.4, noah-2, fcho-1, sel-5, Y71F9AL.6, fkb-4,
Y45F10B.15, T16A1.4, C53D6.8, saeg-2, T20D3.11, F09C6.11, M163.9, mthf-1, lido-5, gst-37, srx-105, unc-55, K08H2.5, npp-2, F59A1.16, B0024.15, Y53F4B.14, nhr-109, srt-74, M01H9.3, dkf-1, T05F1.9, lgc-51, gly-8, C01F1.5,
col-48, F23D12.2, Y71F9AL.11, F09E5.8, H05C05.3, glct-3, kcmf-1, unc-103, col-2, alg-2, C01F6.14, aars-2, hsp-16.2, ZK899.1, ceh-100, F37B12.1, air-1, nhr-108, srh-165, soc-1, atz-1, D1086.10, F40F12.9, nspg-3, K06B9.4,
pig-1, D2096.5, K06A4.7, ttr-36, C03C10.2, plpp-1.3, alh-13, srlf-26, iglr-1, Y80D3A.16, C33B4.5, ZC506.1, R07E3.7, clp-7, C54E10.7, R08A2.1, ttr-56, R160.3, fbxb-32, ceh-82, btb-17, sre-31, egg-4, Y105C5A.17, puf-8,
mltn-11, cey-4, try-12, srt-42, T11G6.7, T09F3.2, C33H5.16, srh-159, fbxc-16, T24A6.20, fbxb-77, asg-1, C09E7.10, Y69H2.10, B0507.6, R12C12.10, C25D7.16, K03H6.1, nhr-229, gpx-6, ZK1067.4, nhr-25, C01B7.5, Y75B8A.28, btb-1

Transcription factor: eor-1 (C2H2-type domain-containing protein;Zinc finger protein)
